Set: bone mineral density
Species: Homo sapiens
Database: Harmonizome dataset GAD Gene-Disease Associations
Description: The amount of mineral per square centimeter of BONE. This is the definition used in clinical practice. Actual bone density would be expressed in grams per milliliter. It is most frequently measured by X-RAY ABSORPTIOMETRY or TOMOGRAPHY, X RAY COMPUTED. Bone density is an important predictor for OSTEOPOROSIS. (Experimental Factor Ontology, EFO_0003923)
Set type: disease
Association: gene-disease associations curated from genetic association studies
Measurement: genetic association by data aggregation from genome-wide association and other genetic association studies

Genes (410):
ACVR2B ADAMTS18 ADCY10 ADIPOQ ADIPOR1 ADIPOR2 ADRB3 AHSG AKT1 AKT2 ALOX15 ALOX5 ALPL APC APOE AQP9 AR ARRB1 ARRB2 ATF2 ATF4 AXIN1 AXIN2 BAX BCL2
BDNF BGLAP BGN BMP2 BMP2K BMP3 BMP4 BMP7 BMPR1A BMPR1B BMPR2 CALCA CALCR CALM2 CASP2 CASP3 CASP8 CASR CBFB CCN2 CCN4 CCN5 CCN6 CCND1 CCR2
CDK6 CDKN1A CDKN1C CEBPA CEBPB CER1 CHRD CHRDL2 CHUK CLCN7 CNTF CNTFR CNTNAP2 COL1A1 COMT CRH CRHBP CRHR1 CRHR2 CSF1 CSF1R CSF2 CSF2RB CSF3 CSF3R
CTNNB1 CTNNBL1 CTSK CYP11A1 CYP11B1 CYP17A1 CYP19A1 CYP1A1 CYP1A2 CYP1B1 CYP21A2 CYP24A1 CYP27B1 CYP3A4 DCAF13 DCN DKK1 DKK2 DKK3 DKK4 DLK1 DLL3 DLX1 DLX2 DLX3
DLX5 DLX6 DMP1 DNTTIP2 DVL1 DVL2 E2F1 EGF EGFR EGR2 EGR3 EN1 ENPP1 ESR1 ESR2 ESRRA ETS2 EXT1 EXT2 FADD FBXO32 FGF1 FGF18 FGF2 FGF23
FGF3 FGFR1 FGFR2 FGFR3 FLT1 FOS FOSB FOSL1 FOXC2 FRAT2 FRZB FSHR FST FZD1 FZD4 FZD5 FZD6 FZD7 FZD9 GATA1 GATA2 GC GDF5 GH1 GHR
GHRH GHRHR GHRL GHSR GLI2 GLI3 GNRH1 GNRH2 GNRHR GNRHR2 GPNMB GREM1 GSK3B HDAC3 HES1 HEY1 HMGA2 HNF1A HOXA10 HOXA11 HOXA13 HOXA2 HOXA3 HOXA4 HOXA5
HOXA6 HOXA7 HOXA9 HOXA@ HOXD1 HOXD10 HOXD11 HOXD12 HOXD13 HOXD3 HOXD4 HOXD8 HOXD9 HSD11B1 HSD17B1 HSD17B2 HSD17B3 HSD17B4 HSD3B1 HSD3B2 IBSP ID1 ID2 IDE IFNAR1
IFNAR2 IFNB1 IGF1 IGF1R IGF2 IGF2R IGFALS IGFBP1 IGFBP2 IGFBP3 IGFBP4 IGFBP5 IGFBP6 IHH IKBKB IKBKG IL15 IL1A IL1B IL1R1 IL1R2 IL1RN IL21R IL6 IL6R
IL6ST IRAK1 IRAK2 IRAK3 IRS1 ITGA1 JAG1 KDR KISS1R KL KLF10 KREMEN1 LCT LEF1 LEP LEPR LHB LHCGR LIF LIFR LRP5 LRP6 LTA LTBP1 LTBP2
LTBP3 MAP2K1 MAP2K2 MAP3K1 MAP3K14 MAPK14 MAPK3 MC2R MCHR1 MEF2A MEF2B MEF2C MEF2D MEPE MGP MMP1 MMP9 MSTN MSX1 MSX2 MTHFR MYD88 MYF5 MYF6 MYOD1
MYOG NCOA1 NCOA2 NCOA3 NFATC1 NFKB1 NFKBIA NFKBIB NKX3-1 NOG NOTCH1 NOTCH2 NPY NR3C1 NR4A2 NRF1 NTF3 NTRK1 NTRK2 NTRK3 OGN OSCAR OSTF1 OSTM1 OSTN
P2RX7 PAX1 PAX3 PAX7 PAX9 PDLIM4 PHOSPHO1 PIK3R5 PIR POMC POSTN POU1F1 PPARA PPARD PPARG PPARGC1A PPP3R1 PRDM2 PROP1 PTCH1 PTGER4 PTH PTH1R PTHLH PTN
QPCT RBL1 RBL2 RBMS3 RIPK1 ROR2 RPS6KA3 RUNX1 RUNX2 RXRA RXRB RXRG SFRP1 SFRP2 SFRP4 SHBG SHH SHOX2 SMAD1 SMAD2 SMAD3 SMAD4 SMO SOST SOX4
SOX5 SOX6 SOX9 SP7 SPARC SPP1 SRC STAR STAT1 STS TANK TBX2 TBX3 TBX4 TCF4 TCF7 TCIRG1 TGFB1 TGFB2 TGFB3 TGFBR1 TGFBR2 TGFBR3 THRA THRB
TLR4 TNF TNFAIP3 TNFRSF10A TNFRSF11A TNFRSF11B TNFRSF1A TNFRSF1B TNFSF10 TNFSF11 TOB1 TRADD TRAF1 TRAF2 TRAF6 TRH TRPV5 TSHR TWIST1 TWIST2 VDR VEGFA WDR5 WIF1 WNT1
WNT10A WNT10B WNT11 WNT3A WNT4 WNT5A WNT5B WNT7A WNT9A ZBTB7B
